Set: LPXN
Species: Homo sapiens
Database: Harmonizome dataset Pathway Commons Protein-Protein Interactions
Description: leupaxin. The product encoded by this gene is preferentially expressed in hematopoietic cells and belongs to the paxillin protein family. Similar to other members of this focal-adhesion-associated adaptor-protein family, it has four leucine-rich LD-motifs in the N-terminus and four LIM domains in the C-terminus. It may function in cell type-specific signaling by associating with PYK2, a member of focal adhesion kinase family. As a substrate for a tyrosine kinase in lymphoid cells, this protein may also function in, and be regulated by, tyrosine kinase activity. Alternative splicing results in multiple transcript variants encoding distinct isoforms.[provided by RefSeq, Jan 2009] (NCBI Entrez Gene Database, 9404)
Link: http://www.ncbi.nlm.nih.gov/gene/9404
Set type: interacting protein
Association: protein-protein associations from low-throughput or high-throughput protein-protein interaction data
Measurement: association by data aggregation

Genes (24):
VCL, HDAC6, MAPK6, NDN, ZNF175, PTPN12, HOXA1, PHF21A, RUNX1T1, UBC, IMP3, MAP2K7, NEDD8, PTK2B, HOXD8, PTK2, ITGA4, PLSCR4, POM121, ZNF426, TAF1, IKBKG, LIMS1, SUMO1
